BTG3
Homo sapiens, miEAA, NPInter mature

microRNAs (203):
hsa-miR-139-3p, hsa-miR-548f-3p, hsa-miR-338-3p, hsa-miR-144-3p, hsa-miR-186-3p, hsa-miR-362-3p, hsa-miR-548w, hsa-miR-340-3p, hsa-miR-3167, hsa-miR-376c-3p, hsa-miR-548a-3p, hsa-miR-587, hsa-miR-30e-3p, hsa-miR-541-3p, hsa-miR-519b-3p, hsa-miR-30d-3p, hsa-miR-106a-3p, hsa-miR-493-3p, hsa-miR-4282, hsa-miR-625-3p, hsa-miR-10a-3p, hsa-miR-4295, hsa-miR-502-3p, hsa-miR-195-3p, hsa-miR-454-3p,
hsa-miR-18b-3p, hsa-miR-410-3p, hsa-miR-520e-3p, hsa-miR-2117, hsa-miR-574-3p, hsa-miR-548u, hsa-miR-520h, hsa-miR-891a-5p, hsa-miR-513c-5p, hsa-miR-124-3p, hsa-miR-18a-3p, hsa-miR-559, hsa-miR-26b-3p, hsa-miR-551b-3p, hsa-miR-376a-5p, hsa-miR-615-3p, hsa-miR-374b-3p, hsa-miR-629-3p, hsa-miR-142-3p, hsa-miR-520b-3p, hsa-miR-548v, hsa-miR-301b-3p, hsa-miR-3156-5p, hsa-miR-1304-5p, hsa-miR-373-3p,
hsa-miR-526a-5p, hsa-miR-548m, hsa-miR-518f-3p, hsa-miR-519c-3p, hsa-miR-802, hsa-miR-548g-3p, hsa-miR-374a-3p, hsa-miR-643, hsa-miR-96-3p, hsa-miR-4280, hsa-miR-30c-1-3p, hsa-miR-302a-3p, hsa-miR-548i, hsa-miR-590-3p, hsa-miR-520c-3p, hsa-miR-1305, hsa-miR-20a-3p, hsa-miR-921, hsa-miR-219a-1-3p, hsa-miR-606, hsa-miR-1323, hsa-miR-148b-3p, hsa-miR-582-3p, hsa-miR-302c-3p, hsa-miR-299-3p,
hsa-miR-26a-2-3p, hsa-miR-3182, hsa-miR-323b-3p, hsa-miR-371a-3p, hsa-miR-548a-5p, hsa-miR-4735-3p, hsa-miR-581, hsa-miR-888-3p, hsa-miR-1238-3p, hsa-miR-561-3p, hsa-miR-16-2-3p, hsa-miR-518d-3p, hsa-miR-548b-3p, hsa-miR-455-3p, hsa-miR-301a-3p, hsa-miR-548j-5p, hsa-miR-500b-5p, hsa-miR-520d-3p, hsa-miR-449c-3p, hsa-miR-635, hsa-miR-3163, hsa-miR-3152-3p, hsa-miR-548t-5p, hsa-miR-3121-3p, hsa-miR-548c-3p,
hsa-miR-3146, hsa-miR-153-3p, hsa-miR-944, hsa-miR-4325, hsa-miR-520g-3p, hsa-miR-128-3p, hsa-miR-764, hsa-miR-3074-3p, hsa-miR-1250-5p, hsa-miR-126-3p, hsa-miR-136-3p, hsa-miR-146b-3p, hsa-miR-3143, hsa-miR-448, hsa-miR-600, hsa-miR-4255, hsa-miR-519d-3p, hsa-miR-759, hsa-miR-548o-3p, hsa-miR-1244, hsa-miR-519a-3p, hsa-miR-130b-3p, hsa-miR-2054, hsa-miR-889-3p, hsa-miR-1283,
hsa-miR-429, hsa-miR-1271-5p, hsa-miR-30b-3p, hsa-miR-130a-3p, hsa-miR-571, hsa-miR-569, hsa-miR-876-3p, hsa-miR-200b-3p, hsa-miR-216b-5p, hsa-miR-152-3p, hsa-miR-510-5p, hsa-miR-4312, hsa-miR-523-3p, hsa-miR-337-3p, hsa-miR-548k, hsa-miR-7-1-3p, hsa-miR-514b-3p, hsa-miR-146a-3p, hsa-miR-297, hsa-miR-20b-3p, hsa-miR-17-3p, hsa-miR-545-3p, hsa-miR-199a-3p, hsa-miR-578, hsa-miR-34b-3p,
hsa-miR-372-3p, hsa-miR-425-3p, hsa-miR-4307, hsa-miR-505-3p, hsa-miR-548e-3p, hsa-miR-628-3p, hsa-miR-522-3p, hsa-miR-199b-3p, hsa-miR-518c-3p, hsa-miR-618, hsa-miR-573, hsa-miR-3145-3p, hsa-miR-93-3p, hsa-miR-4269, hsa-miR-520a-3p, hsa-miR-548n, hsa-miR-26a-1-3p, hsa-miR-641, hsa-miR-577, hsa-miR-148a-3p, hsa-miR-421, hsa-miR-3149, hsa-miR-616-3p, hsa-miR-517b-3p, hsa-miR-3133,
hsa-miR-513a-3p, hsa-miR-106b-3p, hsa-miR-5590-3p, hsa-miR-548h-5p, hsa-miR-501-3p, hsa-miR-302e, hsa-miR-506-3p, hsa-miR-3159, hsa-miR-200c-3p, hsa-miR-515-3p, hsa-miR-1322, hsa-miR-548d-3p, hsa-miR-302d-3p, hsa-miR-568, hsa-miR-216a-3p, hsa-miR-4273, hsa-miR-30a-3p, hsa-miR-595, hsa-miR-548x-3p, hsa-miR-302b-3p, hsa-miR-3142, hsa-miR-630, hsa-miR-518e-3p, hsa-miR-548l, hsa-miR-526b-3p,
hsa-miR-7-2-3p, hsa-miR-656-3p, hsa-miR-1297
